blood
Mus musculus, TISSUES (Jensen lab), knowledge channel; confidence from 1 to 5

1: The fluid that circulates in the heart, arteries, capillaries, and veins of a vertebrate animal carrying nourishment and oxygen to and bringing away waste products from all parts of the body. 2: A comparable fluid of an invertebrate.

Identifier: BTO:0000089
Parent terms: part of hematopoietic system
Child terms with annotated genes: blood plasma (1); peripheral blood (56); hematopoietic cell (97)
Aspect: BrendaTissueOBO

Genes annotated directly: confidence 4, UniProtKB-RC (7):
- Tia1 (cytotoxic granule-associated RNA binding protein 1)
- Cxcr3 (C-X-C motif chemokine receptor 3)
- Nek1 (NIMA (never in mitosis gene a)-related expressed kinase 1)
- Gfap (glial fibrillary acidic protein)
- Cysltr1 (cysteinyl leukotriene receptor 1)
- Ccng1 (cyclin G1)
- Epb42 (erythrocyte membrane protein band 4.2)

Further genes annotated to more specific terms (150):
Pear1, Atosb, Rnf216, Sppl2b, Nampt, Pik3cd, Txnrd2, Lrp10, Keap1, Themis, Mapk3, Il23a, Fnbp1, Tmed1, Klf4, Cd300c2, Nup160, Hba-x, Ubash3b, Lsp1, Gimap5, Lat, Crlf2, Plcg1, Nufip2,
Il9r, Map4k1, Pick1, Arhgef2, Tmem18, Snrpc, Abca5, Poglut2, Bcl2l1, Nedd9, Cd5, Prpf39, Tgtp2, Got2, Fpr3, Gata1, Irf2bpl, Fmnl1, Lmbr1l, Mmp12, Mapk8, Dido1, Scarb1, N4bp3, Uvrag,
Itk, Uhrf1, Sh3glb1, Ppp2r5c, Adam15, Alyref, Fyn, Map2k2, Myadm, Mapk9, Fig4, Tfam, Cxcl14, Ptprc, Wipi1, Spata2l, Ube4b, Tespa1, Fbxl20, Rfxank, Fcamr, Vasp, Itgax, Myl10, Gpr65,
Zfp90, Cmtm8, Spg21, Tomm40, Socs1, Mtcp1, Iqgap1, Snx30, Bid, Pmaip1, Skap2, Tgtp1, Ikbkg, Agpat5, Dmtn, Tnfsf9, Tbc1d8, Map2k1, Tnfsf8, Ccndbp1, Wdr12, Nenf, Stam, Icosl, Ube2o,
Ank1, Gpx1, Spidr, Naa10, Cxcr4, Apip, Arhgap23, A3galt2, Mknk2, Prmt1, Ccdc134, Vmac, Aldh16a1, Psmb8, Insig2, Glg1, Gzme, Cd6, Ppp2r2d, Miga2, Lrrc25, Zfp598, Taf1b, Hcls1, Pnliprp2,
Acot9, Zbtb46, Grb2, Pou2f2, Fgl2, Coro1a, Kdm5c, Ptpn23, Pcna, Penk, Bscl2, Gzmf, Glmp, Mcf2l, Gp6, Gtpbp1, Rassf5, Traip, Atr, Aebp2, Cd47, Lmf1, Ccr10, Gzmg, Pkhd1l1
